HES2 (hes family bHLH transcription factor 2)
Homo sapiens, ChEA3 tissue library, endocrine glands

Content: genes co-expressed with the factor in samples of this tissue

Co-expressed genes (300):
NACA4P, ELP6, MTND4P30, AC110926.4, RP11-507M3.1, EGFL8, CABYR, C2CD4A, FRMD1, IMMP1L, RPL10P1, UBBP1, FTH1P12, TNFRSF9, FLJ42102, CTD-2179L22.1, PRAM1, RSPH10B2, FAM186A, ATCAY, RSPH10B, TMEM236, MEI1, NUDCD2, FIS1,
DBF4B, KRTAP9-6, STMND1, DOCK8-AS1, FCAR, RP11-220D10.1, NDUFS8, RP11-444E17.6, RP11-557J10.3, RDH5, AC063976.7, PNMA2, ZNF716, EFCAB3, AC145141.1, PMCHL2, CTD-2245F17.3, RP1-278E11.3, ZNF99, TVP23A, HBZ, SNX29P2, COQ5, RPL10AP1, GALNT6,
SCRG1, FTH1P2, HUNK, ASB9, MTND6P22, TBXA2R, AC023491.2, MAGEB10, RPS26P3, LRRD1, GAPDHP65, HMGN2P7, RPL7AP30, RNASE10, NINJ2, SLC7A14, SURF2, RPL6P27, FGF4, RP11-142L4.3, CTD-2576F9.1, MDS2, ACKR2, SOCS5P4, SLC47A2,
RP11-577N1.2, RP5-972B16.2, AC138744.2, RP11-748H22.1, AP000936.1, LY9, RP3-486I3.4, HMGN2P17, CNDP1, AC068137.13, A1BG, RP13-93L13.2, IL5RA, SLC5A10, SWSAP1, MTCO1P25, OLA1P3, WNT7A, ADAM29, OR7D2, L1TD1, C9orf85, CTC-454I21.3, R3HDM4, POM121L7P,
GPLD1, ARHGAP42P4, CRLF2, CTSV, PA2G4P2, CYP3A4, INHBE, USHBP1, LRTOMT, RPL3P2, XXBAC-BCX105G6.12, FMC1, MYCBPAP, ADIPOR1, RP5-827C21.1, CAMTA1, SPINK1, GUSBP3, NANOG, NAIF1, TMEM70, TCEANC2, RPL12P38, HRG, CSMD2,
FGF8, MYLK3, MLANA, HOGA1, RPL39L, HSPB9, RP11-25I15.1, IHO1, TPTE2P2, ALAS2, RUNDC3A, PRR5, ZNF585A, PRLHR, RP11-74M13.4, RPS26P11, ZFP42, GAPDHP58, KLHL30, GAPDHP70, ARHGAP4, RPL7AP8, C9orf78, LRRN4CL, MROH8,
TFPT, ZNF669, FYB2, RPL23P11, UBBP4, RP11-644F5.10, EEF1A1P6, MAST1, PNKD, SLC4A1, RNASEH1, RPS20P22, STYX, CDKN2D, EPM2A, HBD, DNAJC5B, RBM43, TMEM205, NME1, AC018738.2, AC107983.4, ZNF566, NDC80, RP11-231P20.2,
RP11-214O14.1, TMEM78, SHROOM1, C17orf75, AP1M1, CHRNA5, GPR155, CES3, CHST9, TAFA5, ZNF470, DBF4, BNIP3L, ASB11, SEC14L5, ALPP, RAB26, ARL6IP6, RRN3P3, MRPL30, UBB, RP11-69H7.2, AMDHD1, TSPAN31, FAUP1,
MRPS14, MYO15A, EEF1A1P12, MRPL54, NMNAT1, NR1H4, RWDD2B, ASB16, S1PR2, STMP1, AFG2A, CYP3A43, DNAAF1, EXOSC8, SLC25A37, C5AR1, OGN, ERCC1, FTH1P8, SYNJ2BP-COX16, TMEM170A, NOG, TENT5C, CEACAM8, PCLAF,
TAL1, PCDHB2, ATG10, RP11-571F15.3, SLC3A1, CTB-167G5.6, GTF2IP11, TMEM216, CATSPERH, CTC-260F20.3, ZNF70, SNX31, ACTMAP, PLCXD1, TBC1D30, ZNF100, HBQ1, GAPDHP1, HSP90AB7P, B4GALT3, DYNLRB1, CENPK, TTPAL, RPL7P47, RPS4XP22,
CTC-281F24.3, DYDC1, HERC2P8, CEP126, FUT1, TMSB15B, HERC2P5, FLACC1, RNFT2, TDRD3, HYKK, NCAM1, ZNF570, CCDC150, RP11-586D19.1, TRAPPC2, RPUSD2, ZBTB8B, PRR23C, NIFKP4, C2orf81, AB019441.29, SLCO1A2, WDR12, PDZK1IP1,
ZNF846, PNLIPRP1, TUBB4AP1, FAM221A, FTH1P23, TLCD2, NOX4, AC009967.3, MKRN1, RP11-64C12.3, ST18, MEST, EEF1A1P9, GTF2IRD2, RHOH, NDUFV3, ZBTB3, RPGRIP1L, ZNF556, DPY19L1P1, ZNF596, NQO2, TRUB2, ABI1, RP11-722G7.1
